melanoma
Homo sapiens, Enrichr library OMIM Disease

Set type: genes associated with a disease
Resource: http://www.omim.org/downloads

Genes (13):
BAP1 BRAF CDK4 CDKN2A CMM CMM4 CMM7 MBD4 MC1R NF1 SNAI2 STK11 XRCC3
